Organism: Saccharomyces cerevisiae S288C
Source: Saccharomyces Genome Database phenotype annotations

Genes whose perturbation gives this phenotype (1):
- JLP1 (sulfonate dioxygenase): null, classical genetics PMID:10482536

Phenotype: utilization of sulfur source: decreased (taurine)
Parent terms: is a utilization of sulfur source: decreased
